# striated muscle tissue development

Organism: Danio rerio
Source: ZFIN single-gene phenotypes, by affected structure or process
Aspect: biological process

The process whose specific outcome is the progression of a striated muscle over time, from its formation to the mature structure. Striated muscle contain fibers that are divided by transverse bands into striations, and cardiac and skeletal muscle are types of striated muscle. Skeletal muscle myoblasts fuse to form myotubes and eventually multinucleated muscle fibers. The fusion of cardiac cells is very rare and can only form binucleate cells.

Genes whose perturbation gives this phenotype (1):
- megf10 (multiple EGF-like-domains 10): (disrupted) WT + MO2-megf10 ZDB-PUB-120301-21

Further genes annotated to more specific terms (107):
- artnb (artemin b)
- atoh8 (atonal bHLH transcription factor 8)
- atp1a1a.1 (ATPase Na+/K+ transporting subunit alpha 1a, tandem duplicate 1)
- boc (BOC cell adhesion associated, oncogene regulated)
- bue
- buf
- cald1b (caldesmon 1b)
- cert1a (ceramide transporter 1a)
- cmlc1 (cardiac myosin light chain-1)
- col22a1 (collagen, type XXII, alpha 1)
- ctcf (CCCTC-binding factor (zinc finger protein))
- ctr9 (CTR9 component of Paf1/RNA polymerase II complex)
- cxcr4a (C-X-C motif chemokine receptor 4a)
- dag1 (dystroglycan 1)
- ddl
- dld (deltaD)
- dmd (dystrophin)
- dus
- dvl2 (dishevelled segment polarity protein 2)
- edn1 (endothelin 1)
- elk
- erbb2 (erb-b2 receptor tyrosine kinase 2)
- f11r.1 (F11 receptor, tandem duplicate 1)
- fapz
- flncb (filamin C, gamma b (actin binding protein 280))
- fub
- fzd7a (frizzled class receptor 7a)
- gata6 (GATA binding protein 6)
- gfra3 (GDNF family receptor alpha 3)
- gja3 (gap junction protein, alpha 3)
- gjd6 (gap junction protein delta 6)
- gli2a (GLI family zinc finger 2a)
- hand2 (heart and neural crest derivatives expressed 2)
- hem
- hmgcra (3-hydroxy-3-methylglutaryl-CoA reductase a)
- hnf1ba (HNF1 homeobox Ba)
- hspg2 (heparan sulfate proteoglycan 2)
- inpp5ka (inositol polyphosphate-5-phosphatase Ka)
- isl1a (ISL LIM homeobox 1a)
- itga7 (integrin subunit alpha 7)
- lama2 (laminin subunit alpha 2)
- lamb1a (laminin subunit beta 1a)
- lamc1 (laminin subunit gamma 1)
- lnc.lemp (lncRNA encoded micropeptide)
- lrpprc (leucine-rich pentatricopeptide repeat containing)
- mah
- marcksa (myristoylated alanine-rich protein kinase C substrate a)
- mbz
- mef2ca (myocyte enhancer factor 2ca)
- mef2cb (myocyte enhancer factor 2cb)
- msc (musculin (activated B-cell factor-1))
- mstnb (myostatin b)
- mymk (myomaker, myoblast fusion factor)
- myo18b (myosin XVIIIB)
- myod1 (myogenic differentiation 1)
- myog (myogenin)
- ndrg4 (NDRG family member 4)
- nfixa (nuclear factor I/Xa)
- nkx2.7 (NK2 transcription factor related 7)
- npas4l (neuronal PAS domain protein 4 like)
- nphs1 (NPHS1 adhesion molecule, nephrin)
- npr3 (natriuretic peptide receptor 3)
- nr2f1a (nuclear receptor subfamily 2, group F, member 1a)
- nup210 (nucleoporin 210)
- pax3b (paired box 3b)
- pbx4 (pre-B-cell leukemia transcription factor 4)
- pdlim7 (PDZ and LIM domain 7)
- popdc2 (popeye domain cAMP effector 2)
- ppargc1a (peroxisome proliferator-activated receptor gamma, coactivator 1 alpha)
- qkia (QKI, KH domain containing, RNA binding a)
- rbx1 (ring-box 1, E3 ubiquitin protein ligase)
- ret (ret proto-oncogene receptor tyrosine kinase)
- rnf2 (ring finger protein 2)
- robo1 (roundabout, axon guidance receptor, homolog 1 (Drosophila))
- scn12aa (sodium channel, voltage gated, type XII, alpha a)
- scn5lab (sodium channel, voltage gated, type V-like, alpha b)
- selenon (selenoprotein N)
- shha (sonic hedgehog signaling molecule a)
- shk
- si:ch211-185a18.2 (si:ch211-185a18.2)
- sil1 (SIL1 nucleotide exchange factor)
- sky
- slc4a1a (solute carrier family 4 member 1a (Diego blood group))
- slp
- slw
- smad4a (SMAD family member 4a)
- smo (smoothened, frizzled class receptor)
- smyd1b (SET and MYND domain containing 1b)
- smyd2a (SET and MYND domain containing 2a)
- sne
- tbx20 (T-box transcription factor 20)
- tcf21 (transcription factor 21)
- tln1 (talin 1)
- tm4sf5 (transmembrane 4 L six family member 5)
- tmem88a (transmembrane protein 88 a)
- tnnc1a (troponin C type 1a (slow))
- ttn.2 (titin, tandem duplicate 2)
- tur
- unm_tb222c
- unm_te252
- unm_tg248c
- unm_tj254
- unm_tm271b
- unm_tt254b
- unm_tu254
- washc4 (WASH complex subunit 4)
- wwtr1 (WW domain containing transcription regulator 1)

Identifier: GO:0014706
Parent terms: is a muscle tissue development
Child terms with annotated genes: skeletal muscle tissue development (69); cardiac muscle tissue development (40)
